Organism: Homo sapiens
Source: ChEA3 tissue library, skin
Content: genes co-expressed with the factor in samples of this tissue

Co-expressed genes (300):
MYCN, PLEKHG4B, MEX3A, FXYD6, FAM163B, FAT3, NKAIN1, OR5BH1P, SEPTIN3, RCOR2, ARID3B, GLI2, CAMKV, PDZD4, CBX2, SALL2, FNBP1L, PLCH1, SALL4, NUDT10, NASP, JPH3, SMARCC1, CALB1, YBX2,
NMRK2, PHF21B, GALNT17, PHC1, ADD2, TCEAL5, CECR2, SYT6, SEMA6A, LRP8, ZDHHC19, SEMA4C, TUBB2B, ACVR2B, KIF1A, VRTN, CENPVL1, RP11-141O19.1, PHC1P1, TRIM71, KCNG3, NINL, FGFR4, KIF5C, FBN3,
GABRB3, EHMT2, SCAMP5, ZSCAN10, CNTNAP2, CRIPTO, GAL3ST3, SNRPN, LIN28A, ZIC3, LIN28B, SLC29A1, USP44, C13orf42, ZDHHC22, LINGO1, MARCKSL1, CLDN19, GRID2, UNC5D, SCN4A, N4BP3, IGF2BP1, KCNQ2, VASH2,
KIF12, RAB17, ADCY2, TMEM178B, JPH4, TAFA4, ADGRL1, JARID2, PODXL, PDE9A, SEPHS1, KIRREL2, UNC13A, IL17RD, PSIP1, ZFP42, RIMS4, LAPTM4B, CACNA2D2, PIPOX, LRRN1, ZNF423, ALPL, MAGEL2, PROM1,
NIPSNAP1, CD200, TUNAR, FAM131B, CRIP3, CRMP1, DLGAP1, SFRP5, CCDC92B, DBNDD1, SLC7A3, FREM2, PALM3, OGDHL, PCDH11X, BEND4, LHFPL4, ZMYM3, FGFBP3, MPPED1, TRIM24, CACNG5, ZIC2, PROKR2, NLGN3,
COL26A1, OTX2, FZD5, KLHDC7A, IGLON5, CELSR3, IGSF21, TET1, PROKR1, ZNF496, NR6A1, ENTREP2, BNIP3P9, SLC7A8, PCNT, ARVCF, HCN4, TMEM179, ADCY5, CACNA1I, AASS, CHST4, CRYGEP, NRXN2, ADAMTS20,
CNMD, NLGN4X, PRDM14, BCL9, C16orf96, LRRC3B, RP1-302G2.5, GPC2, TEAD2, SMO, HPCAL4, PRKCG, DNMT3B, PRR36, CLDN6, FRAS1, SYT1, C19orf84, ZNF532, FOXO6, GPC4, CRABP1, TTLL4, GYG2, KIF26A,
KCNH8, ZIC5, PLPPR3, ADCYAP1R1, LRRTM4, ANKRD24, GCNT2, IGSF1, KDM1A, SMARCA4, SLC6A6, RNF44, MARCHF11, ZNF687, SLC2A3, MMP15, HLA-DPB2, GPR19, TYRO3, RCC2, B3GALT5, KLKB1, RGMA, PRSS46P, PATZ1,
SYT3, CACNG7, PLCG1, HIP1, L1TD1, RP11-554D14.2, ARAP3, TERF1, GLDC, TMEM132B, RAB11FIP4, KLHL23, LPCAT1, PABPC1L2B, FOXD3, CHST8, PELP1, CHRNB2, NLN, SYT4, FGF19, LRFN2, CENPV, WSCD1, CUX2,
ATP1A3, PODXL2, SINHCAF, AKAP1, HRH3, PRKX, AIF1L, RAB3C, SCG3, RBPMS2, RP11-240B13.2, LHX2, ATP1A2, AMER1, MFSD6L, RP5-1155K23.4, SORCS3, PNMA3, GRIK5, KCNK5, CCDC177, EPHA1, SMPDL3B, GRAMD1A, PRSS45P,
LARGE1, HIC2, ANKRD13B, GLI1, WNK3, GS1-69O6.1, IGF2BP3, PTCH1, NNAT, MSX2P1, DGKK, GH2, DPEP3, DAPK1, ANOS1, TMEFF1, B3GNT7, UCMA, BRSK2, EPHA8, RIMS3, DCAF12L1, CYP2S1, PGBD5, NXPH2,
TBX22, SLC8A3, DPPA4, ADGRV1, GLP1R, PRM1, JAKMIP2, LL0XNC01-16G2.1, GABRA5, NELL2, GDF3, GAGE12E, APELA, SHD, CTD-2537I9.19, ERBB2, TRIM28, PFAS, CERS1, SBK1, GREB1, VWDE, LY6L, FIGNL2, TMEM121B

Transcription factor: SOX13 (SRY-box transcription factor 13)
